Set: Ectrodactyly
Organism: Homo sapiens
Source: Enrichr library DisGeNET
Set type: genes associated with a disease
Resource: https://www.disgenet.org

Genes (25):
- USP14 (ubiquitin specific peptidase 14)
- WNT10B (Wnt family member 10B)
- RPE65 (retinoid isomerohydrolase RPE65)
- BHLHA9 (basic helix-loop-helix family member a9)
- SHFM2 (split hand/foot malformation (ectrodactyly) type 2)
- MAP3K20 (mitogen-activated protein kinase kinase kinase 20)
- SHFM5 (split hand/foot malformation (ectrodactyly) type 5)
- FGFR1 (fibroblast growth factor receptor 1)
- BTRC (beta-transducin repeat containing E3 ubiquitin protein ligase)
- UVRAG (UV radiation resistance associated)
- DLX5 (distal-less homeobox 5)
- CKAP4 (cytoskeleton associated protein 4)
- INSIG2 (insulin induced gene 2)
- EPS15L1 (epidermal growth factor receptor pathway substrate 15 like 1)
- CDH3 (cadherin 3)
- SEM1 (SEM1 26S proteasome subunit)
- SHFM3 (Split-hand/foot malformation 3)
- TP63 (tumor protein p63)
- GLI2 (GLI family zinc finger 2)
- INHBB (inhibin subunit beta B)
- IGF2 (insulin like growth factor 2)
- DLX6 (distal-less homeobox 6)
- WNT7A (Wnt family member 7A)
- SNX3 (sorting nexin 3)
- EEC1 (ectrodactyly, ectodermal dysplasia and cleft lip/palate syndrome 1)
